Organism: Homo sapiens
Source: GTRD 20.06 (part 2 of 3)
Method: at least one ChIP-seq meta-cluster of the factor in the promoter, -1000 to +100 bp from the transcription start site

Bound genes, continued:
GATA1, BAZ2A, JTB-DT, CTBS, ENSG00000257155, ENSG00000259717, TOB1, EGLN2, AC067750.1, RTL10, ITPKC, NDUFAF8, DHRS7, COG2, ZNF607, ENSG00000260213, CREG1, SYT17, ARHGEF16, FBXO36, MECP2, SCN9A, DCAF8, BBS2, HTD2,
MSN, ZDHHC2, ENSG00000272146, CDC27, USP21, CLN8, AL355001.2, TENT5B, DUSP23, FOXO1B, ENSG00000237753, SSR4, PSMD2, RBM27-POU4F3, MEPCE, SCAPER, WDR62, OTUD6B-AS1, AC022154.1, BMPR2, NDUFA6-DT, ENSG00000226933, SINHCAF, KCTD18, NPHP1,
SIDT2, FAM114A2, BEX4, C9, NCAPG2, GPR137, AC083843.2, TAGLN2, MPDU1, UBAC2-AS1, ENSG00000225398, STX16, ENO2, ORC3, TMEM80, ENSG00000276089, WT1-AS, VPS9D1, ABHD17A, ENSG00000267321, WWP1, C4orf36, PDE7B-AS1, SLC17A7, CCDC71,
TEX38, EPM2A-DT, IGF1, NPB, GIGYF2, FAM220A, Metazoa_SRP, YPEL4, PARPBP, FOXP4, OSBPL8, FMNL2, PLEKHG2, ZSCAN26, SLC25A40, RBM38, ENSG00000226964, SUGT1-DT, ZNF425, ENSG00000273217, PPA2, DNAJC9, SLC35B3, DOP1A, TLN2,
MCRIP2, CIRBP, TLCD1, MSH5, ZBTB38, FAM217B, EAPP, SEC31A, SCUBE1, TMEM106C, ENSG00000267676, LINC00964, STX1A, FECH, DUSP18, HEY2-AS1, TNRC6C, NFATC3, AL645939.4, THAP1, TRIM28, PPP5C, KATNAL1, AP1B1, ACSL4,
HIP1, BACH2, IRAK1, MRPL34, RAB31, GATAD2B, HNRNPA2B1, PPP4R3B, ENSG00000280440, KCNIP2, POLR2H, RNF103-CHMP3, SIRT6, USP7, CDCA4, ZBTB37, MTCP1, ABHD8, MZT1, SLC7A5, MOSMO, LINC03100, CGGBP1, LTBP4, C8G,
TBC1D10A, LINC02243, LARS2, TCEANC2, ENSG00000215838, ABCE1, VEGFA, ENSG00000151327, PGAM1, ENSG00000258655, MRPL45, IL6ST-DT, OGDHL, MAN2A2, SNORA24, ENSG00000268790, SIGIRR, AIM2, TCAF1, DLGAP1-AS6, BNIP3L, ENSG00000260493, MERTK, MPRIP, MYORG,
AC011445.2, ZFAND2A, UBE2I, SCML2, EHHADH, NUB1, ZNF432, DEPDC1, NDFIP1, RPLP2P4, MRPS16, LOC101927687, SSX2IP, AL359636.1, NSUN5, TPRN, TMEM91, CRYBG3, LOC124902769, RAN, MTNAP1, HSD17B7, RNF216, QSOX1, TNFAIP3,
SNORD12C, MRPL49, NKD2, HEATR5A-DT, SCAP, CCNQ, NEMP2, AC004825.2, ARL6IP6, PPP2R2D, RDH14, AC000035.1, RNF44, ERVE-5, AGK, AC133550.3, ZKSCAN2-DT, PAM, IBA57-DT, DLST, KMT2E, TK2, TIMM22, CHD4, U2SURP,
TRAPPC2L, TTC3, FOXN3, KATNBL1, PSMD5, KIFC2, SH3BP1, ROR2, ROCK2, DLX2, TSPAN10, TMEM38A, TC2N, OTUD5, FANCE, SARS2, SCAF4, CEP126, EIF4E2, SLC37A4, TRAPPC9, SPECC1-DT, PDK3, NUDT16, MIX23,
PDLIM7, AC022098.4, SLC2A3, ING2-DT, B3GAT3, ATP10D, TAFAZZIN, CFL2, MAST4, IFT88, RNA5SP155, UBE2L3, LINC00958, MOB1A, PARP12, DEF6, TTI2, MRPS33, IL33R, MLLT6, SMPD1, PRKD1, CTNNA1, PGBD5, NYAP1,
AHSA2P, JPX, CYSTM1, ACADVL, HARS2, NFE2L2, UBE2H, AC009133.4, RNF157, DOK4, CPD, EFR3A, SCAND3, AP3D1, PCED1B, CENPO, ENSG00000232332, RAB3IP, GDPGP1, HSP90AB1, MIR3190, GNPNAT1, AC063976.1, EXOC2, TMEM168,
MAN2C1, PDGFA, KIF5B, TMEM219, UNC13A, KDM2B, ENSG00000267598, CEP70, OAZ3, DCBLD1, MIR3180-5, FBXO34, UBE2L6, LOC124904544, TMEM223, NOP14, CAPG, WHR1, SNHG10, CISD2, GNA13, GRHL3, ALDH6A1, RAB32, AL138895.1,
IRF2-DT, ATR, ADSS2, CDK6, SLC66A1, DLD, SLC46A1, AC008764.6, WWC2-AS2, OTUD7A, ARRB2, NDUFB5, AL109614.1, RPS19, LOC100131496, ANAPC10, DUS1L, ENSG00000237580, FOSB, NOS1AP, PIGG, HEG1, RAB4B, ENSG00000228485, ATG14,
AC003101.2, TIMM50, C21orf58, CHD2, AC087623.2, SLC12A2-DT, ZNF891, ADSS1, ENSG00000267750, NAMPT-AS1, TIFA, NFKBIZ, SUSD1, PCBD1, FBXW2, ANKIB1, VAC14, CDC42EP4, FAAP20, ENSG00000259687, MMP17, CBFB, RRP1, MAPK6, DYSF,
SLC35G1, CYFIP2, ITPR1, MIR4252, SHTN1, TPRA1, PSME4, PDIA3, LOC124905134, WNT9A, SKP2, TRAF5, GNG5, TRIM8, SIPA1L1, FAF2, GAS6-DT, UBE2F, SPTSSA, RAI14, LRAT, SNAI1, SLC9B1, DNAJC24, YBX1,
CTDNEP1, TMEM86A, NPEPPS, DESI2, YTHDF1, STUB1-DT, ADA, PRNP, RELA, PAK1, CARD19, ENSG00000231881, HELZ, NCKIPSD, DYNC2H1, PCMTD1, RANGAP1, EIF4G2, PGRMC2, NOC2LP1, ENSG00000253258, AC040904.1, SOX12, MESD, TMEM14B,
FGFR1OP2, VPS28, SMAD4, LNPEP, ATP2A2, SLC25A16, ILK, NAGLU, CHLSN, EPC1, RP2, PRTFDC1, ST7-OT4, RASGEF1C, STK32C, AC108002.1, ADGRL1, EIF4A1, LOC105369728, THAP9-AS1, PRKDC, KANSL1, IMPDH1, CAPN2, DHTKD1,
KDM7A, ULK1, TDRKH-AS1, IZUMO4, IRF1, ERMP1, TMEM62, SH2D6, SOS1, C6orf89, MTHFS, E2F4, CAB39, ENSG00000273270, RNFT1-DT, ANKRD23, KIAA0319, CRAMP1, ZNF354B, ENSG00000272896, REEP3, SLC15A4, ENSG00000236153, CEP131, KHSRP,
C3orf38, ENSG00000257303, SRI, RABGEF1, ENSG00000279673, VPS13A, NFIX, MLLT10, CNGA4, FAR1, EIF2B1, LDAH, FASTKD1, RTN4, APTR, ABCC4, KLLN, ENSG00000254791, MPDZ, TMCC2, PPARD, KATNAL2, AL645608.8, FEV, ETFRF1,
LOC105379327, BTNL9, TRIT1, RAB11FIP2, DENND4B, MRNIP, TEX30, KCNQ4, ELOVL1, MFSD2B, PIDD1, SLC1A5, HIBCH, ENSG00000111671, SLC45A4, EXOC7, MRPL58, TLE5, SMC3, ENSG00000229068, TM7SF2, CCDC9, ACLY, ENSG00000119812, RUSC2,
RAD50, DPY19L1, CAT, GABPB2, HJURP, ZC3H12A, RPL5, WDR81, ATAD3B, AL353801.3, SLC75A1, C1orf167, IFT38, SYS1-DBNDD2, SVBP, SUCLG2-DT, LINC02609, MTHFR, ENSG00000251161, MRTFA, TLN1, CLPTM1L, SFXN1, GTF3C3, WDR18,
WDR5, LIN54, AC092119.3, FZD4-DT, SLC35D2, TRMT2A, AGFG1, DRC5, VPS37D, FAM86KP, ENSG00000253618, ENSG00000225446, H2BC12, MARCHF6, MTM1, MNT, NQO1-DT, AC082651.4, AC087239.1, WDR45B, DTD1, CDKN2C, FGD5-AS1, AC017083.1, WASHC4,
GATD1, FMC1, R3HDM2, XPO5, ARHGAP45, RN7SL443P, CR1, TRMT61A, CHMP6, PHKB, AP006287.2, COX4I1, KLHL17, SLC17A5, CKLF-CMTM1, MIR1302-3, LINC00667, CSGALNACT2-DT, PRKX, TIPARP, ENSG00000259066, RAB30, UPF1, ITGB5, ENSG00000260170,
ARID1B, GCLM, FAM157D, CDC25C, MAP7D1, UBE2L5, AC005332.1, DNAJC25, MADCAM1, EPHB2, PDE7A, SLC5A6, ACAA1, VPS4B, ENSG00000258256, RPS6KA2, ENSG00000227775, ADGRE3, ZXDC, NPIPB2, ALDOA, NOP53, PDXDC2P-NPIPB14P, AC090844.2, UBIAD1,
KLHL18, CNOT4, CNIH1, ZNF414, PPP1R12A, THRB, ENSG00000246560, TRIM29, PHF2, PLCB2, LINC02321, LINC01511, PEX11G, COPS9, H1-2, NIBAN2, DEAF1, SPAG5, ATP6V1B2, CYB5R3, AMIGO2, DAP, PNKD, ATP6V0A2, SRP54,
PRAME, ENSG00000256861, THOP1, B3GNT2, ENSG00000229931, RADIL, SLC35F6, PPIA, CTBP1, ARRB1, TRMT6, CRPPA, EIF4A2, KLF11, SNHG11, PIAS4, NFRKB, LINC01635, PTDSS2, ZNF354A, AC015631.1, CHROMR, PTPN11, KNOP1, NUP153,
MCM4, ATXN7L2, MIR3181, ENSG00000260148, KMT2C, PA2G4, GULP1, ALG5, PNRC1, ANKRD13B, MPC2, ARPC5, CDC14B, EXT1, HSPA1L, TOMM6, PIGP, ZCWPW1, RNU2-37P, MIOS, VRK2, GNAO1, ENSG00000274430, ATXN7L3B, AL137060.3,
RNA5SP324, CAPNS1, MYH9, TBC1D32, CUL5, AGK-DT, LPIN2, RANBP1, C11orf21, NDUFV1, KBTBD7, NEK8, LINC02506, THEM6, PTMA, KIF13B, PARP6, ENSG00000271022, EIF4ENIF1, ATP5F1D, CDKL5, SUGT1P3, MICAL1, USP49, AC069185.1,
CRLF1, SLC11A2, RAB7A, AC009961.1, PEPD, CAPRIN1, LOC124900375, BNIP2, R3HDM2-DT, SDHAF3, POLR3C, DNAJB2, HARS1, VPS8, MIDEAS-AS1, ATG101, ZNF664, SGPL1, AK6, PGP, KLHL22, MBD6, WASF3, SMIM2-AS1, USP47,
NMT1, TMEM135, BUD13, POLR2I, DBI, CSNK1D, SAMD10, NSFL1C, RNF138, CASP9, RASA3, PARS2, GATAD2A, RNF170, ENSG00000230658, MIR3189, DGCR8, AC008897.2, BCL2L1, CCDC9B, DECR2, MBD3, BTD, AC015795.1, ENSG00000275674,
TBK1, MINDY2, ZNF778-DT, BZW2, PEX3, ENSG00000245322, ENSG00000270299, TMEM208, AC021016.3, ECE2, WDR12, SFXN4, BLOC1S5-TXNDC5, RNVU1-22, ENSG00000272916, IL17RD, SGO2, PGS1, INO80E, NEDD1, YRDC, FLT3LG, HSP90B1, NUCB1, ATG2A,
RAPH1, NRSN2-AS1, ACBD3, TMEM79, ENSG00000230910, ESPN, DNAJB4, CUTC, AC116021.1, TTK, SYF2, TMEM54, UTP18, ENSG00000217801, MIR378A, PRICKLE1, TMEM147, HMGN1P32, LGALS8, TFR2, COX7A2L, SORD, MMP24OS, ELL, SUSD4,
AGPS-DT, ANKEF1, SDCBP, PNPO, CTSV, AGPS, HIRA, AC084125.1, ENSG00000272524, RASSF1, PHC2, KIAA0040, PSTPIP2, MIDN, HK2-DT, GOLGA4-AS1, RN7SL521P, TTLL11, PER1, ENSG00000179101, UFL1, ID2-AS1, MAN1A2, N4BP3, HCN3,
IER2, ENSG00000253669, ENSG00000235910, EEF1AKMT2, PELP1, LINC03023, LUC7L3, YPEL2, MCAT, REXO2, TNIP2, FURIN, UBE2E2, UBE3A, ETV5, TNS1, LASP1, ABHD13, ENSG00000229862, SLC50A1, H4C4, PHPT1, AP003068.1, PRRT1, IL11,
MTA1-DT, HMGA1, HIST1H3B, SEC14L1, ZSCAN21, CAMK1, PRKRA, ENSG00000204685, ENSG00000224311, BRSK2, SNX25, HSF4, MAFTRR, ZC3H12C, C1RL-AS1, SEPTIN1, SNORD2, NKTR, STK4-DT, RRAGC, REEP5, BSDC1, SQLE, MED13, NEK3,
PTGER2, RAD51D, CATSPER2P1, IQCK, ANKRD17-DT, MT2A, VGF, CELF6, TMEM131L, PGK1, KIF9, SPEN, ITGB1-DT, NXT1, ZNF292, TACC1, TLCD2, NAXE, CRELD2, MAPKAPK5-AS1, VPS37B, ELMOD2, GOLPH3, CRPPA-AS1, HCG27,
LONRF1, ENKUR, ENSG00000204055, ENSG00000268173, HUS1, VPS54, RPL30P12, DMXL1, COMMD3-BMI1, XPO4, AC010333.3, ENSG00000203546, ENSG00000260093, TSPAN3, ENSG00000171570, FZR1, SMARCD3, LOC101928053, CERS2, SHCBP1, LIMS1, STMN3, ENSG00000124593, LOC105371062, PTP4A2,
SLC2A1, ENSG00000281676, KLHL7, ZNF581, SMIM14-DT, WASL, ENSG00000259685, AQP8, ANKRD20A11P, TESK1, SMURF2, C9orf163, RCN2, TNFRSF19, KDM2A, E2F3, ENSG00000224063, CDH24, ATXN7L3, MAJIN, AUH, GPR176-DT, SLC25A5-AS1, ZZZ3, ENSG00000255254,
PIK3IP1, RAB1A, AGFG2, ARMC10, CAMKK2, ATP8B2, PPFIA4, FBXO6, RGS5, BKGD, GUSBP1, C19orf25, IKBKB, RGL1, CR1L, BMP1, USP40, TRNT1, CCDC157, POLD3, P2RX6, INKA2, RGS14, RNF167, RELL2,
HES4, PANX2, ARF5, SUV39H2, CASC3, JKAMP, ZFP36L2, TIGD6, CENPH, SCAND1, ENSG00000200084, CDK8, TLK1, OSER1, TP53I13, ENO1, EIF3A, AP003555.2, GID4, ENSG00000280367, MTHFD1L, ENSG00000206549, ZNF252P-AS1, PHKG2, FAM117A,
LINC03146, CEP170, ENSG00000264538, IL11RA, FIBCD1, CRACR2B, FKBP3, SLC20A2, ACP1, DNAJC7, SLTM, CMC4, CCHCR1, HERPUD2-AS1, SFRP5, TPM4, AC009403.2, SMARCC2, MECR, PLEKHA8, TLE6, ANXA5, SNX11, PPM1K, DST,
AC022613.2, IL13RA1, AC104123.1, ENSG00000253720, HACD1, ATP5F1B, MID1IP1, VASP, WASHC5, MACO1, ENSG00000228791, RNF213-AS1, ALDH9A1, ITGAV, HEPH, ENSG00000262879, ANO7, PCCB, ODC1, ENSG00000280987, YAP1, BLOC1S6, PPP4R3A, FBXO15, ENSG00000256377,
SMCO4, DCXR, TTC23L-AS1, PAX6, DHX40, GLTP, IER5L, PFKL, PIK3CA, NRM, PITX1-AS1, NTMT1, SMPD4, CTSD, ECPAS, GLG1, RASIP1, RNASEH2C, PRKAB1-AS1, SS18L1, DLC1, TOM1, PTENP1, HOXB9, ENO1-AS1,
PERP, MED14, FALEC, SPECC1L-ADORA2A, ENSG00000256632, DDX3X, RAB8B, CIAO2B, RRP8, MAD1L1, NUDT8, GTPBP6, RNF38, CASP6, PAWRP1, EZH2, GNAO1-DT, LINC02614, ENSG00000225675, TXNRD1, RAB35-AS1, ZNF236-DT, ZNF747, RABL2B, TRMT1,
CNPPD1, PPA1, C10orf53, KIAA1328, MSX1, ZPR1, PTCH2, CYP51A1-AS1, SIRT7, LOC105372430, SNX30, ENSG00000257221, PCID2, CPOX, TTC41P, KLHDC1, COL4A2, SLC31A2, AKAP5, IMPDH2, STAT3, AC008735.1, ANKHD1, LIAT1, COX5B,
GARS1, UCKL1, CLTB, ANGPTL6, NME3, CHD9, DMTN, CCDC125, PKNOX1, WWC3, MSI2, ENSG00000253981, NAV2, FGF22, ENSG00000233797, TMEM63A, EBF4, ENSG00000273269, HIGD2B, H2BC15, SH3YL1, MCM8-AS1, ASAP1, PPP2R5A, MTLN,
EIF4EBP2, MRPS35, ENSG00000249494, TOE1, COPS6, VAPA, GUSBP2, ENSG00000249679, AC027644.3, ENSG00000231856, ENSG00000260342, TIGD2, OSBPL9, SLC39A3, SLC35B2, CHFR, AHCYL1, RARS2, RRP12, MCFD2, ZNF706, ENTPD7, HPCA, MIR5091, SLC9D1,
SMG1P3, ENSG00000240790, LMO4, TMEM63B, FBH1, SIK2, CMTR2, MIR17HG, YPEL1, ZNF395, TRIM65, PPP1R3B, CLYBL, SYP, IGBP1, DNAJB14, RAPGEF1, SPECC1, POLH, ENSG00000215154, SDK1, ENSG00000156273, ARPC1B, NEK4, TMSB4X,
NT5DC2, LTAP1, YWHAE, FNIP1, TAF10, RAB11B-AS1, SNORD101, FAM135A, TTF2, DUSP9, FOXJ2, TNRC6B, STARD3, GPR75, AC100835.1, FBXO33, AP003419.2, IER5, LINC01191, TMEM145, PSD2-AS1, CPZ, MRTO4, COMMD6, UROD,
BHLHE40, FICD, ABHD4, ERC1, MRPS24, PALLD, RN7SKP192, STAG1, YWHAQ, SLC33A1, SYNGR4, SMYD3, GPATCH8, RPL26, ENSG00000213160, INTS5, ARIH2, SNX13, NRDE2, MBD1, AL160313.1, ZNF3, TSR1, RBM34, Z93930.2,
ARHGEF17, LACTB2, ENSG00000248092, ENSG00000237301, SAMD4B, USP1, IDI1, NATD1, CA8, PUM2, AL136309.4, DPH5-DT, ENSG00000234233, CAAP1, CCRL2, DEK, PEX10, HERPUD2, HGSNAT, ALDH1A3-AS1, ZSCAN12, AC079949.2, COX5A, CCDC83, ENSG00000279446,
TALDO1, RCCD1, LYL1, KDELR2, AC011466.1, GMDS-DT, FSTL3, CMIP, ERLIN2, CLOCK, GBGT1, ERCC6L2, ENSG00000270711, KIZ, CACYBP, SH3GL1, KAZALD1, CLCN5, C1QBP, ATP8A1, MAPK12, RWDD1, INO80C, LOC105371430, CKLF,
AC254629.1, PLXNB1, KYAT1, DHCR7, MPP3, TMEM216, MATCAP2, RASSF4, MSH6, SLC20A1, AC112907.3, CHAMP1, ZNF250, ACSS2, LINC02980, LPCAT4, NDUFV2, ENSG00000264070, CEP57L1, PRKAB2, FA2H, ERGIC1, ZFP91, ENSG00000229539, LIPT1,
PLEKHA2, PDZD11, COMMD8, GCAT, URGCP, HIPK1-AS1, CTNS, ARHGAP31-AS1, GOLGA1, ENPP3, AC004839.2, CPSF3, LINC01144, NUDCD3, WEE2-AS1, H3C12, PIGL, ENSG00000271938, FAM43A, TGFBR1, NIBAN1, AGBL2, ZNF521, BIRC5, NCAPG,
PREB, SUGT1, CD101-AS1, POLR2J4, ALOX5, SON, ENSG00000279283, PROS1, HACD3, HLA-DMA, APC, CARS2, ABHD11, MIR130AHG, MTRES1, EMSY-DT, HDDC3, PRELID3A, PPP1R3E, GNAT2, AC064801.1, NMT2, TBC1D24, ZNF148, ENSG00000215878,
AL590714.1, PTPRN2, SNORD59A, NCR3LG1, ENSG00000280187, ENSG00000221990, BBS12, AGPAT3, ZFP41, PTBP2, SH3GL3, TP53BP1, SLC25A22, ABL2, BAX, FTCDNL1, NIT2, YJU2, TTPAL, SCLY, RRP7A, CREBL2, ORC2, NR0B1, VPS39,
ARFIP1, OXCT1, USP34-DT, ASIC1, ENSG00000279613, JADE3, NPTXR, RHBDF1, MAPK8IP1, RPL10, MRPS2, AP003472.2, HARBI1, GIPC2, CAMK2N1, ALDH1B1, ENSG00000260729, ENSG00000266929, PHF12, SEMA4B, ICMT, RAD17, STX10, STAMBP, TCF4,
ADRM1, SLC30A6, BBC3, NPEPPSP1, HEBP2, CD59, PSMA1, SLC25A13, AARS2, MAOA, ENSG00000279048, RBM4B, ACADS, PLEKHH2, TBXAS1, NQO2, PLSCR2, ENSG00000203497, FOXH1, PALS1, NOL11, LPCAT3, AC133919.2, NR2F6, SYBU,
P3H4, TERF1, FDPS, BOLA1, SYN1, CUEDC1, HRAS, FHL2, AC020910.5, AL031665.2, POLR2D, ZFX, NLN, IL15RA, ARAF, CCNT1, BCAT1, PIP5KL1, ZNF705A, XTBD1, ENSG00000228274, H2AC21, ENSG00000181222, TMEM179, AC010761.6,
AL139412.1, SEPHS1P6, ENSG00000277602, CDK2AP1, LINC02482, SUPT5H, ZFP69, ITGB1, LSM12, HSD11B2, SYNPO, HEY1, MICAL2, ENSG00000237276, FTSJ3, PWP1, SDHA, REL-DT, NAB2, REPIN1, ENSG00000231304, CDC6, AQP11, GADD45B, TFDP2,
IGSF11, SSBP1, TAL1, OSTM1, KLK13, ENSG00000164053, TMEM41A, PARAIL, ENSG00000197912, AXIN1, SEPTIN9, VMA21, GGH, BCR, TMEM9, UBASH3A, UFD1-AS1, SECISBP2L, DEDD, NMUR1, NDUFC1, JTB, ENSG00000259164, FLVCR1-DT, MBOAT4,
ADHFE1, ZBTB41, KCNJ4, MIMS2, BCLAF1, ENC1, KRTCAP3, PEX13, ZNF277, ENSG00000272931, ANKRD44, ARHGEF40, AC020659.2, EID1, BLTP3B-DT, ST7-AS1, ENSG00000231160, IL18RAP, C19orf48P, CUL4B, KDM1B, DACT1, WDR48, CHD1L, UCP2,
SNX9, ANKRD19P, FBRS, FRG1BP, TGOLN2, MIPEPP3, OTX1, TOMM22, TRAF3, SETD9, EEF2K, SCAMP1-AS1, E2F6, HMCES, GEMIN7, ZNF805, ATP6V0B, ZNF653, MEN1, AC009163.7, ENSG00000279198, CARD11, CEP295, STIL, BIRC6,
SIX5, ENSG00000249085, TMEM41B, WDR76, MIR5695, CCDC71L, MYL12A, SRXN1, ZFP90, ENSG00000254860, RAVER1, AKT1S1, ENSG00000231643, CDK4, MTIF2, POMT1, ENSG00000238123, ENSG00000258982, TAOK2, IQCE, PPP1R7, RAB3D, TRABD, GRSF1, TUSC3,
STK4, AL731577.2, TCF12, SBNO1, AZIN1, SHBG, HSDL2, RASGRP1, SCO2, AP1M1, CHSY1, ABHD5, SLC10A4, NAA38, AL162311.3, PRKRIP1, CASD1, ENSG00000257052, PWWP2A, CCNF, H3C4, NAT14, ZEB2-AS1, UBE2F-SCLY, TRAPPC12,
SRSF11, SPATA1, PSIP1, CAMSAP2, FANCA, RNF126, ZSWIM7, CIZ1, ENOPH1, DSG2, ABCG2, SLC35E3, NUFIP2, G6PC3, PPP6R1, MFGE8, ZNF511, RCSD1, ENSG00000257830, ENSG00000259215, IRF2BPL, BRCA1, INTS11, ATIC, ENSG00000255872,
ENSG00000229388, DAPK3, GATA6, RPP25L, ENSG00000226944, ABCF1, CSKMT, PPAN-P2RY11, ENSG00000227543, PPP2R3A, TMEM129, APH1B, ACADM, RERE, ALMS1, PMPCA, AFG2B, POMGNT1, PRDM2, NR3C1, ACSF2, LOC101928295, LIMA1, CINP, HMGN3,
NR1D2, TJAP1, BAIAP2-DT, IPO9, NUP188, DNAJC14, SNHG15, POT1, TOP1MT, ATP2C1, ATP5MJ, SMPD3, ARHGEF3, ENSG00000279879, LINC03014, MOB4, CEP57, PAK2, FRG1HP, ENSG00000225979, ENSG00000226314, POMGNT2, DNAH14, PTPN1, ADAMTSL4,
GNB2, ARL2BP, VTI1B, SENP5, ENSG00000280347, ENSG00000255992, HEY2, CEP120, ENTPD3, ENSG00000239969, GGA2, TRIM27, MARCKS, ENSG00000270607, UPP2, DERA, ALG13, ENSG00000232022, SPG21, DNAJB1, HSPA4L, CTTN, IMMP2L, PRPSAP1, GIT1,
SLC67A2, ENSG00000249249, FANCB, ETFBKMT, GGCTP1, MAEL, SLC4A8, APRT, CEMP1, SLC44A1, SSR3, MTURN, GPR176, CCDC43, ENSG00000267140, CHMP1B, CCSAP, MSL2, USP19, SQLE-DT, GTF2A2, MRPL36, FZD3, FAM174C, MDM4,
GNAZ, SLC2A13, NRBP2, TMUB2, TANGO6, EPN1, ZNF514, CASS4, PYM1, SLC38A4-AS1, RLIG1, ARID2, ENSG00000280417, LNCMB1, DCAKD, LINC02734, APBA3, TDRD7, CYTH3, ABCB8, LYNX1, ENSG00000253582, ZFAND6, ATP6AP1, CDK9,
CPEB1-AS1, PUS7L, ACTN1, ZMYND11, RNF146, ENSG00000280303, STON1, HEXA, ENSG00000270419, DCUN1D2, PSMA7, CDC20B, SCRIB, GDF11, AC010336.1, SPAG7, GPR37, MAT2A, AFP, HS3ST3A1, RBM27, EFCAB5, ENSG00000273189, SKIL, CGRRF1,
ZYG11B, ENSG00000272273, BCL6, NAA15, ZNRF1, MISP3, ATOSB, CAMTA2, AC125603.3, MXD1, SEPTIN7-DT, ARHGEF1, HOMER2, ZNF621, HYOU1, VPS11, SYT7, SRCAP-AS1, ENSG00000231916, ERCC1, RNF115, POLD4, NANS, ARHGEF6, MIR4522,
IL5RA, LSR, NFE2L1, TOP3B, VPS72, SPRING1, TGIF2, BRWD1, ENSG00000258777, DPY19L3, CD2AP, ITPR1-DT, SELENOS, CFAP69, MIR126, FUZ, PFKFB4, LINC02577, ENSG00000233058, AP5M1, DHX30, CDV3, MCPH1-DT, SRCAP, SRF,
UBE2O, AC103591.3, BMP2K-DT, LRRFIP1, PARP16, PKLR, BMP2K, SMPD2, ENSG00000277830, TUBB3, MRPS26, ATF3, NGLY1, LOC124903670, ZC3H3, HCFC1, NDUFAF1, GRB10, XRCC2, HMGN1, ENSG00000280087, PARP1, ATP8A2, L3HYPDH, LOC124901409,
SPTA1, SNHG32, RBM25, KXD1, TEX22, OGFOD2, ARMH4, DAB1, HMGN4, MTFMT, MTF2, VPS37C, COQ5, TCF25, RAP2C, TRIM44, CLTA, ENSG00000282527, AC084871.1, ABHD18, SPESP1, PIGW, PTPN23, THAP12, S100Z,
FRY, IDUA, C2orf76, DCAF13, CCDC78, TMEM198B, GPC5, SLC39A14, ZNHIT1, GPAT3, RAB3IL1, GABBR1, ENSG00000273712, AL008635.1, LTV1, ERCC5, WDR89, CNOT9, SMAP1, TMEM59, SDHAP1, DUSP21, Z82244.2, USP35, CCT6B,
CSNK1G1, TLL2, ENSG00000264300, PTMS, SLC7A8, KBTBD2, ROGDI, ZNF213, PLA2G12A, XK, FOXP1, ENSG00000260735, ATP1B3, OSGIN1, AK1, CPEB1, DNMT1, USP39, HOMEZ, SFI1, ENSG00000267737, ECD, ARL5B, WDR6, NFS1,
ATXN1, INTS15, FAM178B, TRADD, AKAP1-DT, CYBC1, BCL2L12, TNS2-AS1, DRC9, PHLPP1, POM121C, FIBP, PTRHD1, KLF10, DNTTIP2, LRRC61, AL627171.1, TAB2, ENSG00000233529, ENSG00000277112, AC114271.1, PUS10, COLGALT1, DPH5, NET1,
PRR12, ADPRM, DMTF1-AS1, SLC38A9, SLC39A11, ENSG00000237352, TSLIG1, VAV1, HERC1, FAM131B, NUMA1, ADM2, MTSS2, AK7, CHP1, CYBRD1, C3orf86P, SERF2, TRIP10, GMEB1, TERF2, LOC107984948, MAP1LC3B, CYP2E1, BRD9,
CD19, COQ2, NEURL2, RESF1, HECTD3, METTL23, PAFAH1B2, PHF8, FAM234B, AVL9, LOC124906892, ARHGEF10, TENT5C, SSB, KDF1, CCDC50, NAPRT, CTDSP2, ZFP30, MIR4766, SLC19A1, SOCS3-DT, PLEKHB2, TRAPPC3, SPECC1L,
DDHD1, MYG1, MCPH1, LMBRD2, TFAP2A, CRYM, C15orf40, ID2, PDE6D, RPL22L1, LINC02777, ENSG00000260565, GSPT1, RPS10, MIF4GD-DT, QSER1, NECAB3, C17orf113, SMC1A, ASXL2, RMND5B, KRABD2, AL359878.1, PMS2, MTHFSD,
CDS1, PATL1-DT, AC127002.2, ANP32E, CUTA, WDFY1, BRCC3, CLDND1, PIKFYVE, CNIH2, HLF, POLN, MIR210, MPLKIP, SLC35F3, AC087752.3, KCNH1, RPS6KC1, LOC124909376, ENSG00000279840, TIMCC, FOXD3-AS1, ZNF473, LSM8, SNRPC,
ID1, FIP1L1, ZNF721, RPUSD4, TMEM237, DDX59-AS1, LSM6, CRAT, EPHB6, ENSG00000243280, MRFAP1, GEMIN6, OXSM, ENSG00000169084, ENSG00000283224, VCF1, HYKK, ENSG00000170919, ENSG00000240429, POFUT1, KLC3, ADPRS, AC004771.4, ENSG00000260774, NDUFV1-DT,
AC004895.1, MIR1207, EPC2, PRKCA, ZEB2, SELENOM, PKMYT1, TSNAX-DT, TMEM38B, BX255925.1, MON2, KRTAP5-AS1, SHMT1, TAOK1, AC068205.2, RUSC1-AS1, CLN8-AS1, CCAR2, SKIC2, ARMC7, PPM1F, MRRF, CCNJ, PLAAT3, SNX12,
IVNS1ABP, TUBG1, IGF2R, MINK1, ASPSCR1, APBA2, MIR193A, MAPK3, MEIS2, KTI12, TJP1, LOC124900275, PCK1, CFAP119, MCRIP1, LINC01134, ASB6, GPCPD1, DDX1, MIR194-1, CNOT8, EML1, MOCS2, ENSG00000260007, GABPB1,
PC, DLG1-AS1, CLPP, STX17, CLIC1, DSC2, PDXP, PMEPA1, ASCC3, ZNF76, ZNF559-ZNF177, TMEM200B, ZNF575, GYPA, COTL1, CCDC17, AC104534.1, ATP6V1C1, ZNF816, HIPK2, AC134349.1, SBF1, ATG5, CNOT6, TBC1D9B,
HNRNPLL, PLEKHA1, KCMF1, TMPPE, BCAT2, AXL, ISG20, SEMA3F, SNHG17, SMIM10L1, DRAP1, CERS4, AC073333.1, GALNT7-DT, SYNCRIP, PAIP2, PRKD3, RMC1, H2AC25, ZFYVE16, STOML1, ZNF594, ATP13A3, NME1, UBALD1,
ARHGDIA, HFM1, TWF2-DT, SLC9A7P1, ENSG00000203804, MYO9A, NCOA7, SUPT3H, LZTS2, LBHD1, ENSG00000262001, CYRIB, ENSG00000224418, LGALS3, AC010504.1, JADE1, NOL7, NEDD4L, TNNT1, MALAT1, FAM13A, SLF2, PCYT2, TMEM9B, AL138995.1,
PHAF1, SF3B1, KRT8, NINJ1, GPLD1, NEIL2, SKIDA1, LOC124904695, PPIH, MATR3, TPK1, COP1, RRBP1, RYK, AC132872.1, ACTR2, CDRT15P3, DYNLL2-DT, KANSL1L, FADS2, AC087521.3, RAB11A, NAE1, FANCI, KCNG1,
XPNPEP1, UBB, CCL24, ENSG00000234636, ENSG00000280734, IKBKB-DT, WDR53, PLCG1-AS1, TRIM6-TRIM34, CCDC124, SNRNP200, CACTIN-AS1, TSTD2, ALDOC, RPS15AP29, ZNF260, KANSL1-AS1, PIP4P2, CT70, PRELID3B, ZC2HC1C, LOC124906712, TRAM2, YJU2B, ZBTB24,
RPS3A, ENSG00000279063, GNAS, NLGN2, CAPN1-AS1, FAM161B, SNRPA1, KHDC1-AS1, TRAPPC6A, TUBB8, LINC02593, FBXW7, PBX1, AXIN2, ATOX1, SMIM19, SMG1P5, GRAMD1C, UNC79, PPIL6, FBXO25, DBF4, HEXD, DNAJB12, DPF1,
AP002433.1, RIMOC1, ENSG00000252408, ENSG00000233825, ACOT7, TP53INP1, DYRK3, DUT-AS1, GAS2L3, VPS26C, SLC9A6, AC092720.1, DPP7, GDA, H2AC17, ZNF232, CIDECP1, STX12, HEXIM2, CPNE1, STX3, ARL6IP1, LIPT2, ENSG00000250159, FHL1P1,
WASHC2C, FMR1-AS1, CCDC13, TMEM126A, S100A2, TFEB, AC087362.1, AC016257.1, PITHD1, ZNF785, DOHH, UQCC5, SYK, HOXB5, CC2D1A, RALB, PDLIM1, TSEN54, LSM10, LINC00466, ERMAP, UBR3, GTSF1, SDHC, RNF113A,
ZBTB44-DT, SNHG7, RGS19, LDHA, ENDOD1, PUS7, ENSG00000223799, DNLZ, ACTR1B, COLEC11, LINC02175, IRF2BP2, RAB43, RARG, GEM, MIR4787, TRIB1, SP5, HEXIM1, TMEM143, MIR1538, PBK, CCNG2, ATF1, FZD9,
CBX2, SUN1, PRIM1, PLOD1, NPAT, DPF2, TNFSF12-TNFSF13, TMCO1, TIMM8B, TBC1D8, SRSF7, SLC26A6, SUMO2, PPM1A, GADD45GIP1, RABAC1, IL4I1, ENSG00000272162, ENSG00000254762, LOC105369167, LYPLAL1, PSMG1, RPS28, CUX1, MUS81,
UBQLN2, ABT1, INTS6, GINS4, TADA2A, ATN1, SEMA7A, AC079801.1, ZBTB39, ENSG00000204060, ZMIZ2, ABHD16A, PGRMC1, ENSG00000230612, NAT9, KEL, YPEL5, RNF24, MS4A3, LINC01409, ASL, ENSG00000272277, ENSG00000259984, LOC100289230, ARAP3,
RNU6-169P, MTPN, EIF3B, KIF14, AL662844.4, BAP1, RF02164, TBC1D16, ANKRD39, AC100830.2, AC135178.4, HBP1, ZNF501, ZCCHC4, SLC12A2, CCDC112, DENND6B, HSP90AA1, XRN1, ZNF488, MBTD1, HIC1, PSMD11, DNAAF3-AS1, ENSG00000271414,
AC110769.1, HNRNPDL, RNMT, MBTPS2, ENTPD8, SELENOOLP, DTYMK, NAA50, TEF, UBALD2, GPAT4, ITPRID2, KDM1A, ENSG00000238058, MED13L, PDS5B, GMNN, KDELR1, EED, ING2, RIC8A, GALNS, ENSG00000258384, LOC127814295, RNU5A-1,
IGSF8, C1QL1, ATL2, RNF14, REST, FRMD8, ENSG00000261514, CHD1, PKD1L2, MED15, MAIP1, TRIO, MCM8, PTGER3, KIF18A, SEC24B-AS1, ADAP2, TXNL4A, ING1, ENSG00000235151, PTCH1, LOC100507053, ENSG00000261002, CPSF1, ENSG00000280265,
CDHR3, SEH1L, DVL2, ENSG00000236617, OSBP2, CCNK, SSU72-AS1, ENSG00000258376, ADGRV1, LIMK1, CERS6, MIR4519, FAM193A, AQP10, VPS33B, SGK3, PPP1R3D, PCDH9, KLHL42, JAK2, VMP1, PORCN-DT, ODR4, TOM1L1, GPSM3,
MXI1, BCKDHA, CORO1B, POR, RPS6KB2, AHI1, GYPB, AC128687.2, HNRNPD, ROBO3, ENSG00000254854, KIF20B, RAP1GAP, BX284668.6, ZNF446, LOC101927993, ENSG00000228283, GFER, UGP2, WIPF3, METTL9, AC092567.1, PUS1, UBE4B, CELA2B,
MAP2K5-DT, ENSG00000255432, DIMT1, ZCCHC14, CPAP, HPRT1, STK10, MIR4710, GRK5, PRPF40B, CARNMT1, G0S2, SAAL1, LRRC23, CACNA2D4, SREK1, SLC27A2, CASK, PON3, ENSG00000278013, STK17A, KCTD15, AMOTL1, E2F7, IBA57,
IKZF4, SBNO1-AS1, BCORL1, ALKBH3-AS1, METTL21A, C5orf24, CREB3L4, PDK1, UTS2B, CSRNP2, INIP, MKS1, ENSG00000261575, APLP2, C17orf75, PLK1, GRAP2, ENSG00000225806, AC103702.1, AL021878.2, IGSF3, OSR2, NUTM2A-AS1, CEBPA-DT, LNCOC1,
ETV3, AC084211.1, PELI3, ARHGAP21, MYB, CUL1, BCKDHB, ACAP3, ENSG00000206828, ZKSCAN2, IDS, MIR4716, NMNAT1, LINC00620, SMC6, NUTM2B-AS1, POU4F1, ENSG00000242308, ENSG00000270775, ENSG00000274760, TCF15, PTPRJ, AL049552.1, ENSG00000267699, DOT1L,
RFWD3, SNORD48, ENSG00000262481, ELAPOR2, NCAPD3, HSPA9, PDF, KARS1, PRDX2, SAP18, PLPPR2, ZNF766, PRUNE1, UBA5, ADIPOR1, TPD52L1, ANKRD36B, RRP1B, FAM76B, ENSG00000272057, ZNF740, ENSG00000231188, AC005288.1, MALSU1, LRRCC1,
TBL3, ANKRD36, NFKB1, LOC101929408, PRDM10-DT, ODAD1, SMIM14, BTF3L4, UBA2, FGF14-IT1, TTC39A, ENSG00000205716, ADPRH, PSMD13, SDHD, TTLL7, PPM1H, POMP, SORBS3, SPATA2L, KRT15, ATP2A1, AC079305.1, NEAT1, PBX1-AS1

Factor: CCNT2 (cyclin T2)
